Organism: Homo sapiens
Source: Human Phenotype Ontology gene annotations

Genes with this phenotype in their diseases (1):
- KRT5 (keratin 5): epidermolysis bullosa simplex 2F, with mottled pigmentation (OMIM:131960)

Phenotype: Mottled pigmentation of the trunk and proximal extremities
Identifier: HP:0007438
Parent terms: is a Mottled pigmentation
